InterPro Predicted Protein Domain Annotations
Organism: Homo sapiens
Source: Harmonizome
Protein domains predicted for gene products based on sequence similarity to known domain signatures

Actin filament-associated protein 1-like 2: AFAP1L2
MDM2-binding protein, central domain: MTBP
Bone morphogenetic protein 1/tolloid-like protein: BMP1, TLL1, TLL2
GTP-binding protein Obg/CgtA: GTPBP10, MTG2
Potassium channel, voltage dependent, Kv1.4, tandem inactivation domain: KCNA4
Tumour necrosis factor alpha: TNF
RNA polymerase, Rpb5, N-terminal: POLR2E
Factor I / membrane attack complex: C6, C7, CFI
Histone deacetylase complex subunit SAP130: SAP130
Ribosomal protein L49/IMG2: MRPL49
Inositol monophosphatase, Lithium-sensitive: IMPA1, IMPA2
Centrosome-associated, FAM110, C-terminal domain: FAM110A, FAM110B, FAM110C, FAM110D
RNA polymerase II-associated protein 1, N-terminal: RPAP1
Histone deacetylase complex subunit SAP25: SAP25
Nuclear/hormone receptor activator site AF-1: RXRA, RXRG
Glycoside hydrolase, family 29, conserved site: FUCA1, FUCA2
CG-1 DNA-binding domain: CAMTA1, CAMTA2
Domain of unknown function DUF2439: ZGRF1
Transcription factor GATA-1: GATA1
DNA mismatch repair protein, C-terminal: MLH1, MLH3, PMS1, PMS2
Proteinase inhibitor I25C, fetuin, conserved site: AHSG, FETUB
Uncharacterised protein family, TMEM59: TMEM59, TMEM59L
Vacuolar protein sorting-associated protein 13 domain: VPS13A, VPS13B, VPS13C, VPS13D
Voltage-dependent calcium channel, L-type, alpha-1F subunit: CACNA1F
Uncharacterised protein family UPF0016: TMEM165
Dopey, N-terminal: DOP1A, DOP1B
Ubiquinone biosynthesis hydroxylase, UbiH/UbiF/UbiI/COQ6: COQ6
Methyltransferase small domain: METTL5
Longin domain: SEC22A, SEC22B, SEC22C, VAMP7, YKT6
Teashirt family: TSHZ1, TSHZ2, TSHZ3
